Organism: Caenorhabditis elegans
Source: Gene Ontology annotations
Aspect: molecular function
Evidence codes: IEA electronic annotation

Genes annotated directly (1):
- lpr-2 (LiPocalin-Related protein): enables, IEA

Further genes annotated to more specific terms (1):
- far-2 (Fatty-acid and retinol-binding protein 2)

GO term: retinoid binding
Binding to a retinoid, a class of isoprenoids that contain or are derived from four prenyl groups linked head-to-tail. Retinoids include retinol and retinal and structurally similar natural derivatives or synthetic compounds, but need not have vitamin A activity.
Identifier: GO:0005501
Parent terms: is a isoprenoid binding
Child terms with annotated genes: retinol binding (1)
